Set: Acute Monocytic Leukemia
Species: Homo sapiens
Database: Harmonizome dataset DisGeNET Gene-Disease Associations
Description: OMIM mapping confirmed by DO. [SN]. (Human Disease Ontology, DOID_8864)
Link: https://www.disgenet.org/browser/0/1/0/C0023465
Set type: disease
Association: gene-disease associations curated from genetic association studies
Measurement: genetic association by data aggregation from genome-wide association and other genetic association studies

Genes (576):
PRKAA1, NUP214, ASAH1, ABCC2, NCR2, MAPK8, CDKN1A, UGT1A1, MMP9, NF1, VCAM1, GATA1, IRF7, NUP98, MPO, FLT3, TLE4, CD19, TIMM8A, SLCO6A1, LCP2, CEBPB, IL1RAP, GFI1, FANCB,
PLS3, XBP1, BCORL1, BCLAF1, PRKAA2, MYC, GSTT1, ABL1, LRP1, ADGRG1, CSNK1A1, RPRM, RUNX1, JARID2, CD80, MAPK1, ACE, CBFA2T3, KDM6B, CXADR, ITGB2, CHORDC1, PHF6, TXNIP, ACTB,
CXCL8, BCAT1, KLRK1, APOA1, ELANE, CCR7, MDM4, CDKN2B, TBK1, ABCB6, CIRBP, ELL, EBF3, BCL11A, FANCA, IGFBP2, H4C16, NR2C2, CDH2, PIK3CG, IDH2, WLS, NR4A1, SEMA3A, RARA,
FOXO3, MAP3K5, GAS7, IKBKE, NXT1, CTAG1B, CBFB, BAX, CEL, EGF, AKT1, RELA, BRCA1, PA2G4, CBL, PAFAH1B1, AMFR, TET2, MLLT11, GATA2, ATG7, IRF3, AHR, BIRC5, DUSP7,
TFE3, HMMR, PBK, CDK9, PPP2R2A, LCK, MAD2L2, SEPTIN9, IL2RG, LATS2, SIRPA, APOE, MTHFR, TXN, TIAM1, LILRB2, RING1, FLNA, H4C9, MYB, STAT5A, E2F1, IL7, PRDX2, CDKN2A,
HOXC5, TTC4, SCT, ARHGAP26, EP300, FANCG, MRPL28, TOP1, TANK, GRN, IL7R, XPO1, EPHA1, BRIP1, H4C2, SMAD4, SPP1, CCL2, HIF1A, EIF4B, ISG20, KLF4, IL6, MARCKSL1, CREBBP,
ZBTB7A, FOXP3, TLR4, ABI1, AR, BCL2L10, MSH2, PARP9, BLM, JAK1, CLEC12A, MVP, SLC12A3, TSC2, CYP3A4, SF3B1, CD96, LOC105371045, CD33, ERCC4, NR4A3, UBE2T, PIK3CD, MLLT6, NME1,
DNMT3A, GEM, CD47, PPARG, ASXL2, ACOT7, NCR1, SEPTIN6, ABCC3, H4C13, MYH8, MTSS1, FCGR1A, MATK, SYVN1, WT1, RPS6KA1, SIRT6, PHF23, FCGRT, FANCC, CEP43, SSX2, HLA-DRB4, SMR3B,
PLG, RGS2, ETS2, ANPEP, H4C1, PIM1, PRAME, IL3, FIS1, IL2RA, SLX4, CCN2, ADM, TFRC, NUCLEOLIN, NFATC1, MLANA, UBE2I, SPARC, ITGAM, NES, PLA2G4A, FGFR1, BCL2L11, FABP4,
ABCB1, CDK8, NCOA2, SPG7, SLC12A9, KRAS, TAFAZZIN, ERVW-1, SAMHD1, TSC1, MEIS1, HIP1, KDM5A, DDX18, CDKN1C, PTPRA, FANCM, DRD2, CD6, CXCR2, TUG1, CIB1, CARTPT, PRKD2, PIN1,
EIF2AK2, BIRC6, FANCL, CTAG1A, SBDS, HMGA2, GPHN, BST1, PRKAB1, GLIPR1, DAPK1, PML, ABCC1, TBCE, CD274, GNL3, CDKN3, IDH1, AKAP13, IL18, H4C4, CSAG2, APOBEC3A, ACR, H4C11,
KIT, VDR, CD14, DLK1, PIGN, F2, NR1I3, SIPA1L3, ABCG2, CXCL9, CYP2D6, H2AX, KDM1A, ORC5, GNA12, H4C6, FRYL, GLI1, NEDD8, GORASP1, XRCC2, TWIST2, KAT2A, NSD1, RORA,
DAPK2, PTPN11, CD74, ESR1, OSCP1, VIM, DERL3, PRDM16, CALR, MYH9, CADM1, KAT7, DNMT1, IL17A, LIN28B, IL23R, SRSF2, H4C14, CTSK, LGALS3, TFPI2, ATR, NFE2, CTNNB1, TNFRSF9,
AGER, MLLT3, RPSA, CD40, CX3CL1, CASP1, GLIS2, PIK3CA, PSMA7, TIGAR, ASXL1, PLCG1, APOBEC3B, FAS, CTSB, MOK, PTK2B, DAP, CXCR4, ATM, ADIPOR1, MSH3, EFS, CTSL, H4C15,
CD40LG, ASH2L, TRIM13, GFI1B, LLGL1, CD200, CD44, GLI3, TERT, ATN1, H4C5, APOBEC3A_B, MSH6, KIR3DL1, INPP5D, HMOX1, PAX5, TMEM132D, KDR, DGUOK, SMARCB1, MAP3K7, WNK1, MYH11, BRAF,
MLLT10, ARID1B, RAD51, FDXR, ELN, MT1E, CASR, VEGFC, HAVCR2, SLC27A5, H4C12, MAML2, HOXA4, RMDN3, GAS6, AFDN, SMAD5, HLF, YWHAE, PMAIP1, CDA, RUNX1T1, S100A8, CEBPA, AKR1B1,
PTBP1, SOX6, PALB2, NPM1, LRPPRC, PMEL, PIK3CB, PKD1, GABPA, HDAC4, NCAM1, IL3RA, HERC5, EPAS1, SIRT3, NOTCH1, CD36, CDK7, RET, IL2, FCGR3B, EVPL, POTEF, FLT1, SOAT1,
ERG, ABO, ZMYM2, ETV6, TLE1, SEPTIN2, CMPK1, DICER1, IKZF1, KAT6A, DKK1, KLHL1, VSIR, DBH, TESC, ZC3H15, MLLT1, CASP9, LILRB4, EBP, NCOR1, HOXB2, NRAS, MECOM, SYK,
IFNG, POU4F1, MAPK7, MDM2, FANCI, TP53, CSF3R, NECTIN2, SOS1, PRKAR1A, MBD4, CTDSPL, INPP4B, USP2, ROBO2, CHEK1, GSTK1, RAD51C, BAALC, NFE2L2, RNF2, KLRC4-KLRK1, FANCF, BCL2, VEGFD,
PTP4A3, IDO1, E2F3, KDM5B, CPOX, STAT3, CHEK2, CD34, CDK2, THPO, CD38, MAP2K7, ZHX2, CTC1, OPN1SW, TYR, TRIB2, AURKA, XIAP, RREB1, CYP7A1, AADAC, PTPA, SYT1, NCF1,
H4C3, FBXW4, PTP4A2, CAB39L, ETS1, EPHB2, TBC1D9, PIR, SUB1, ARR3, TBX22, PVR, ZNF296, SPN, NT5E, LAMP2, AURKB, RAF1, CSF2, KMT2A, CSAG3, FCGR3A, IDUA, BCR, CNTNAP1,
TRAF2, ARID3A, HLA-A, EHD3, TLR2, EPHB4, HDAC9, FOSB, H4C8, DECR1, NONO, PSMB9, VEGFA, RTL1, FGFR3, CHD4, LMO2, ASRGL1, HOXA9, DCK, HPGDS, SATB1, SOCS3, CSF1R, STAT5B,
FANCD2, MMP2, MTOR, RRM1, SYCE1L, EGFR, SYCP3, CSF3, EZH2, GSTM1, MCL1, IL6ST, JAG1, SOCS2, CYP2C19, ERCC2, DEK, GLUL, FANCE, CDKN1B, TLE5, MITF, JAK2, MYO1F, ULBP1,
BABAM2
